MRPL17
Homo sapiens, miEAA, miRTarBase mature

microRNAs (80):
hsa-miR-1178-5p hsa-miR-1200 hsa-miR-122-5p hsa-miR-1225-5p hsa-miR-1276 hsa-miR-1304-3p hsa-miR-143-5p hsa-miR-149-5p hsa-miR-19a-3p hsa-miR-19b-3p hsa-miR-216a-5p hsa-miR-2276-3p hsa-miR-2681-3p hsa-miR-3064-5p hsa-miR-30c-1-3p hsa-miR-30c-2-3p hsa-miR-3123 hsa-miR-3126-3p hsa-miR-3199 hsa-miR-32-5p hsa-miR-365a-5p hsa-miR-365b-5p hsa-miR-3665 hsa-miR-3920 hsa-miR-3944-5p
hsa-miR-4282 hsa-miR-4289 hsa-miR-4311 hsa-miR-4324 hsa-miR-4446-3p hsa-miR-4485-5p hsa-miR-450b-5p hsa-miR-452-3p hsa-miR-4536-5p hsa-miR-4666a-5p hsa-miR-4679 hsa-miR-4707-3p hsa-miR-4722-3p hsa-miR-4794 hsa-miR-504-3p hsa-miR-518a-5p hsa-miR-526b-5p hsa-miR-527 hsa-miR-544b hsa-miR-545-5p hsa-miR-548aw hsa-miR-5589-3p hsa-miR-5693 hsa-miR-5698 hsa-miR-577
hsa-miR-583 hsa-miR-625-3p hsa-miR-6499-3p hsa-miR-6504-5p hsa-miR-657 hsa-miR-660-3p hsa-miR-664a-5p hsa-miR-6727-3p hsa-miR-6731-5p hsa-miR-6735-3p hsa-miR-6736-3p hsa-miR-6747-3p hsa-miR-6758-5p hsa-miR-6787-3p hsa-miR-6788-5p hsa-miR-6791-3p hsa-miR-6811-3p hsa-miR-6829-3p hsa-miR-6829-5p hsa-miR-6841-5p hsa-miR-6856-5p hsa-miR-6869-5p hsa-miR-6871-5p hsa-miR-6878-5p hsa-miR-6890-3p
hsa-miR-6892-5p hsa-miR-8052 hsa-miR-8085 hsa-miR-891a-3p hsa-miR-941
